# type II interferon receptor activity

Organism: Rattus norvegicus
Source: Gene Ontology annotations
Aspect: molecular function
Evidence codes: IEA electronic annotation; ISO sequence orthology

Combining with interferon-gamma (a type II interferon) and transmitting the signal from one side of the membrane to the other to initiate a change in cell activity.

Genes annotated directly (2):
- Ifngr2 (interferon gamma receptor 2): enables, IEA; ISO
- Ifngr1 (interferon gamma receptor 1): enables, ISO

Identifier: GO:0004906
Synonyms: IFN-gamma receptor activity; IFNG receptor activity; interferon-gamma receptor activity
Parent terms: is a interferon receptor activity
